Organism: Bos taurus
Source: Gene Ontology annotations
Aspect: biological process
Evidence codes: IEA electronic annotation

Genes annotated directly (2):
- DRD2 (dopamine receptor D2): involved in, IEA
- FLOT1 (flotillin 1): involved in, IEA

Further genes annotated to more specific terms (4):
- GPM6B (glycoprotein M6B)
- NOS1 (nitric oxide synthase 1)
- SNCA (synuclein alpha)
- TOR1A (torsin family 1 member A)

GO term: regulation of neurotransmitter uptake
Any process that modulates the frequency, rate or extent of the directed movement of a neurotransmitter into a neuron or glial cell.
Identifier: GO:0051580
Synonyms: regulation of neurotransmitter import; regulation of neurotransmitter reuptake
Parent terms: is a regulation of neurotransmitter transport
Regulates: regulates neurotransmitter uptake
Child terms with annotated genes: negative regulation of neurotransmitter uptake (3); regulation of dopamine uptake involved in synaptic transmission (2); regulation of serotonin uptake (3)
